Organism: Saccharomyces cerevisiae S288C
Source: Alliance of Genome Resources disease annotations
Evidence codes: IEA electronic annotation

Associated genes (3):
- GZF3 (Gzf3p): implicated via orthology, IEA based on GATA3 (Hsa)
- PAC2 (Pac2p): implicated via orthology, IEA based on TBCE (Hsa)
- GAT1 (Gat1p): implicated via orthology, IEA based on GATA3 (Hsa)

Further genes annotated to more specific terms (20):
- YGR127W (uncharacterized protein)
- UFD1 (polyubiquitin-binding protein UFD1)
- MRPL10 (mitochondrial 54S ribosomal protein uL15m MRPL10)
- ALD6 (aldehyde dehydrogenase (NADP(+)) ALD6)
- PUT1 (proline dehydrogenase)
- HIR1 (Hir1p)
- HIR2 (Hir2p)
- CTP1 (Ctp1p)
- ALD4 (aldehyde dehydrogenase (NADP(+)) ALD4)
- SAS3 (histone acetyltransferase)
- FUS3 (mitogen-activated serine/threonine-protein kinase FUS3)
- ALD5 (aldehyde dehydrogenase (NAD(P)(+)) ALD5)
- DCK1 (guanine nucleotide exchange factor DCK1)
- SPO20 (Spo20p)
- KSS1 (mitogen-activated serine/threonine-protein kinase KSS1)
- CDC45 (DNA replication initiation factor CDC45)
- STT4 (1-phosphatidylinositol 4-kinase STT4)
- TRS130 (transport protein particle complex II subunit TRS130)
- TRM2 (tRNA (uracil(54)-C(5))-methyltransferase)
- MRX20 (Mrx20p)

Disease: hypoparathyroidism
A parathyroid gland disease characterized by decreased function of parathyroid glands with underproduction of parathyroid hormone (PTH), leading to abnormally low ionized calcium levels in the blood.
Identifier: DOID:11199
Synonyms: idiopathic hypoparathyroidism
Parent terms: is a parathyroid gland disease
Child terms with annotated genes: hypoparathyroidism-retardation-dysmorphism syndrome (1); hypoparathyroidism-deafness-renal disease syndrome (2); 22q11 Deletion Syndrome (20)
